quinolinate biosynthetic process
Sus scrofa, Gene Ontology annotations

The chemical reactions and pathways resulting in the formation of quinolinate, the anion of quinolinic acid, also known as 2,3-pyridinedicarboxylic acid.

Identifier: GO:0019805
Synonyms: quinolinate anabolism; quinolinate biosynthesis; quinolinate formation; quinolinate synthesis
Parent terms: is a dicarboxylic acid biosynthetic process; is a quinolinate metabolic process; is a pyridine-containing compound biosynthetic process
Aspect: biological process
Evidence codes: IBA biological aspect of ancestor; IEA electronic annotation

Genes annotated directly (4):
- IDO1 (indoleamine 2,3-dioxygenase 1): involved in, IEA
- HAAO (3-hydroxyanthranilate 3,4-dioxygenase): involved in, IBA; IEA
- KYNU (kynureninase): involved in, IEA
- KMO (kynurenine 3-monooxygenase): involved in, IEA
